# Intestinal Polyposis, Osteomas, Sebaceous Cysts

Organism: Rattus norvegicus
Source: Rat Genome Database disease ontology annotations
Evidence codes: ISO sequence orthology

Genes annotated directly (1):
- Apc (APC regulator of WNT signaling pathway): ISO from ClinVar PMID:25741868

Identifier: DOID:9005773
Synonyms: Polyposis coli and multiple hard and soft tissue tumors
Parent terms: is a Gardner Syndrome
